# GO0016310 phosphorylation

Organism: Mus musculus
Source: miEAA, miRWalk GO mature

microRNAs (83):
- mmu-let-7b-5p
- mmu-mir-100
- mmu-miR-101a-3p
- mmu-miR-103-3p
- mmu-miR-106a-5p
- mmu-miR-106b-5p
- mmu-miR-122-5p
- mmu-miR-124-3p
- mmu-miR-125b-5p
- mmu-miR-133a-3p
- mmu-miR-134-5p
- mmu-miR-136-5p
- mmu-mir-137
- mmu-miR-140-5p
- mmu-miR-141-3p
- mmu-miR-143-3p
- mmu-miR-145a-5p
- mmu-miR-146a-5p
- mmu-miR-148a-3p
- mmu-miR-148b-3p
- mmu-miR-149-5p
- mmu-miR-152-3p
- mmu-miR-155-5p
- mmu-miR-15a-5p
- mmu-miR-17-5p
- mmu-miR-181a-5p
- mmu-miR-181b-5p
- mmu-miR-183-5p
- mmu-miR-190a-5p
- mmu-miR-191-5p
- mmu-miR-195a-5p
- mmu-miR-199b-3p
- mmu-miR-19b-3p
- mmu-miR-1a-3p
- mmu-miR-200a-3p
- mmu-miR-200b-3p
- mmu-miR-200c-3p
- mmu-miR-204-5p
- mmu-miR-205-5p
- mmu-miR-20a-5p
- mmu-miR-20b-5p
- mmu-miR-210-3p
- mmu-miR-219a-5p
- mmu-miR-221-3p
- mmu-miR-222-3p
- mmu-miR-223-3p
- mmu-miR-24-3p
- mmu-miR-26a-5p
- mmu-miR-291a-3p
- mmu-miR-291b-3p
- mmu-miR-294-3p
- mmu-miR-295-3p
- mmu-miR-297a-5p
- mmu-mir-29a
- mmu-miR-29b-3p
- mmu-miR-301b-3p
- mmu-miR-302d-3p
- mmu-miR-30a-5p
- mmu-miR-30d-5p
- mmu-miR-30e-5p
- mmu-miR-31-5p
- mmu-miR-324-3p
- mmu-miR-340-5p
- mmu-miR-34b-5p
- mmu-miR-362-5p
- mmu-miR-370-3p
- mmu-miR-375-3p
- mmu-miR-425-5p
- mmu-miR-429-3p
- mmu-miR-449a-5p
- mmu-miR-451a
- mmu-miR-455-3p
- mmu-miR-494-3p
- mmu-miR-503-5p
- mmu-miR-511-3p
- mmu-miR-541-5p
- mmu-miR-709
- mmu-miR-758-3p
- mmu-miR-7b-5p
- mmu-miR-9-5p
- mmu-miR-92a-3p
- mmu-miR-93-5p
- mmu-miR-96-5p
